Organism: Homo sapiens
Source: ChEA3 tissue library, circulatory
Content: genes co-expressed with the factor in samples of this tissue

Co-expressed genes (300):
SACK1H FBXL16 BEGAIN CLCF1 PADI1 CAPSL SDC4 B4GALNT1 OTX1 TLCD1 AP1M2 PDZD4 C1QL4 MT1JP NSUN5 UCN2 ACOT1 HSD17B10 GSS DLX1 NETO1 KCTD14 NBEAP3 PAX2 KRT32
UGT2B7 C1QL1 RIPK4 RBM11 NOTUM CA10 LARGE2 LRRN4 PPME1 PKP3 IL22RA1 MNX1 RASGEF1C ZBED10P GPR39 TP73 GPR156 FBXO2 BAIAP2L1 PLP2 DDX27 BRSK2 KREMEN2 MANEAL LSR
KRT8 RAP1GAP PDZK1IP1 LY6K CSPG5 ADGRB1 KIAA0319 S100A2 NFS1 TERT TINAG USP43 SLC35H1 AC007325.4 CHMP1A TMEM191B PYCR3 CD70 ZIC2 CCNO IRX2-DT GJB3 CRYBG2 ALKBH2 INSM2
VSTM1 ZNF593 ELFN1 FAM43B KISS1R HSPBP1 PRSS22 DLL3 CATSPERZ NUDT1 MAD2L2 ARHGEF16 HOXD11 ITPKA SYNGR3 NCOR1P1 RP11-173M1.5 NEUROG2 GPR3 ENO1 LRTM2 CLPTM1L DDR1 TOMM40 TMEM191A
PDF RBFA SEPTIN14P12 ZBED2 FAM241B METTL1 CATSPERQ RRP9 UBE2S CLDN9 ARHGEF5 GAD1 CDRT15P10 ZNF602P KHDC1L PHF21B HENMT1 ERI3 RGS20 TGFA MT1E H2AB3 PPFIA3 BOP1 C8orf33
ADORA1 HUS1B MANBAL RIMS3 GPRC5C TMEM89 WNT5B RARRES2P6 STRA13 CYC1 ATAD3A TMEM52 GALNT14 LHX1 CLPSL2 SPDYE17 SLC7A5 SLC26A10P PROC CCDC74B HMSD CFAP144 TMEM151A CNFN F8A1
PKMYT1 SERPINA6 MAP7 SPINT2 LA16C-60H5.7 WWC1 MLF2 RHEBL1 NOC2L RP13-726E6.2 NCAPH2 ADRM1 DMKN S100A6 COPRS AKR7A3 TTC23L CCNE1 CCDC184 CDC42BPG RP4-800M22.1 MT2A KCNK7 RECQL4 DRC10
PRPS1 SLC48A1 BCL2L12 STK32C RP11-109N23.6 PIP4K2C NMD3P1 E2F1 NMU MT1XP1 CITED4 TRAIP CFAP90 MATN4 NME2 CDK5R2 PERM1 MCIDAS NENF TBC1D2 CITED1 ZNF239 ECI1 RAB34 ARHGEF35
SPDEF APOBEC3B CFAP73 CTPS1 CYBA KRT18 ELK1 NELFCD FAM81A MVD TUBB8P7 KIF2C DCAF4 ENTR1 EIF6 GPRC5D CORT SH2D5 CNIH2 RAB19 TRIM7 MTG2 UBE2FP1 CYP4F29P TUBA1C
CCDC74A KIRREL2 AURKAIP1 POLD2 C22orf42 FAHD2B UPK2 PEMT FTCDNL1 KAAG1 HNF1B FAM156B PMM1 KRT16 RP13-685P2.7 AHCY MAPKAPK3 CDT1 S100A5 GPRIN1 MAPK8IP2 AIFM1 PTGES2 FBXO41 ASPNAT
TUBB8B TRIML1 PLEKHN1 CTNNBL1 DBNDD2 CAMSAP3 ITPA XK GALR2 SHISA8 AC012358.4 MYBL2 RP1-34B20.4 ATAD3B PFN1 GREP1 ROPN1L RP11-763B22.3 PDCD6 MAP3K6 GRIN2C WFDC2 PRR5-ARHGAP8 TIMM17B ACOT7
ATG101 PQBP1 RTN4R LAGE3 SNTA1 RP11-501C14.7 CAMK2N2 H2AB2 PLEK2 GLTPD2 ATOH7 LAS1L MECR RRP1 UTP4 CTAGE4 ID1 FAM209A TUBB8 POU5F1 PPIF ACTR5 CTD-2331H12.5 PAM16 HMGB2P1

Transcription factor: IRX5 (iroquois homeobox 5)
